Curated Gene Ontology annotations of one organism
Evidence codes: EXP inferred from experiment; ISS sequence or structural similarity

H zone (cellular component, GO:0031673)
- atp2A1 (Calcium-transporting ATPase): located in, ISS

I band (cellular component, GO:0031674)
- atp2A1: located in, ISS

endoplasmic reticulum (cellular component, GO:0005783)
- atp2A1: located in, ISS

endoplasmic reticulum membrane (cellular component, GO:0005789)
- atp2A1: located in, ISS

endoplasmic reticulum-Golgi intermediate compartment (cellular component, GO:0005793)
- atp2A1: located in, ISS

extracellular region (cellular component, GO:0005576)
- P82884 (Temporin-1Ce): located in, EXP PMID:10822101
- P82883 (Temporin-1Cd): located in, EXP PMID:10822101
- P82882 (Temporin-1Cc): located in, EXP PMID:10822101
- P82880 (Temporin-1Ca): located in, EXP PMID:10822101
- P82881 (Temporin-1Cb): located in, EXP PMID:10822101
- P82876 (Ranalexin-1Ca): located in, EXP PMID:10822101
- P82878 (Ranatuerin-2Ca): located in, EXP PMID:10822101
- P82879 (Ranatuerin-2Cb): located in, EXP PMID:10822101
- P82875 (Ranatuerin-1C): located in, EXP PMID:10822101
- P82877 (Ranalexin-1Cb): located in, EXP PMID:10822101

membrane (cellular component, GO:0016020)
- atp2A1: located in, ISS

perinuclear region of cytoplasm (cellular component, GO:0048471)
- atp2A1: located in, ISS

sarcoplasmic reticulum (cellular component, GO:0016529)
- atp2A1: located in, ISS

ATP binding (molecular function, GO:0005524)
- atp2A1: enables, ISS

P-type calcium transporter activity (molecular function, GO:0005388)
- atp2A1: enables, ISS

calcium ion binding (molecular function, GO:0005509)
- atp2A1: enables, ISS

calcium ion transport (biological process, GO:0006816)
- atp2A1: involved in, ISS

negative regulation of striated muscle contraction (biological process, GO:0045988)
- atp2A1: involved in, ISS

positive regulation of fast-twitch skeletal muscle fiber contraction (biological process, GO:0031448)
- atp2A1: involved in, ISS

regulation of striated muscle contraction (biological process, GO:0006942)
- atp2A1: involved in, ISS

Organism: Lithobates clamitans
